response to retinoic acid
Rattus norvegicus, Gene Ontology annotations

Any process that results in a change in state or activity of a cell or an organism (in terms of movement, secretion, enzyme production, gene expression, etc.) as a result of a retinoic acid stimulus.

Identifier: GO:0032526
Synonyms: response to vitamin A acid
Parent terms: is a response to lipid; is a response to oxygen-containing compound
Child terms with annotated genes: cellular response to retinoic acid (84)
Aspect: biological process
Evidence codes: HEP high-throughput expression pattern; IDA direct assay; IEA electronic annotation; IEP expression pattern; IMP mutant phenotype; ISO sequence orthology; ISS sequence or structural similarity

Genes annotated directly (54):
- Abo (ABO, alpha 1-3-N-acetylgalactosaminyltransferase and alpha 1-3-galactosyltransferase): involved in, IEP PMID:15042712
- Aldh1a1 (aldehyde dehydrogenase 1 family, member A1): involved in, IEP PMID:11169459
- Aldh1a2 (aldehyde dehydrogenase 1 family, member A2): involved in, ISS; IEA; ISO
- Apoe (apolipoprotein E): involved in, IEP PMID:21907828
- Ascl1 (achaete-scute family bHLH transcription factor 1): involved in, IEP PMID:11803116; IEA; ISO
- Bmp2 (bone morphogenetic protein 2): involved in, IEP PMID:8385738
- Bmp4 (bone morphogenetic protein 4): involved in, IEP PMID:8385738
- Bmp6 (bone morphogenetic protein 6): involved in, IEP PMID:8385738
- Cd38 (CD38 molecule): involved in, IEP PMID:11399650
- Ctsh (cathepsin H): involved in, ISS; IEA; ISO
- Cyp17a1 (cytochrome P450, family 17, subfamily a, polypeptide 1): involved in, IEP PMID:19497980
- Cyp26a1 (cytochrome P450, family 26, subfamily a, polypeptide 1): involved in, IEP PMID:19700416
- Cyp26b1 (cytochrome P450, family 26, subfamily b, polypeptide 1): involved in, IEP PMID:19700416
- Cyp2c7 (cytochrome P450, family 2, subfamily c, polypeptide 7): involved in, IEP PMID:9202400
- Ddx4 (DEAD-box helicase 4): involved in, HEP PMID:30329139; IEP PMID:30476341
- Drd1 (dopamine receptor D1): involved in, IEP PMID:15939542
- Dusp1 (dual specificity phosphatase 1): involved in, IEP PMID:15494319
- Ep300 (EP300 lysine acetyltransferase): involved in, IEP PMID:17164434
- Gja1 (gap junction protein, alpha 1): involved in, IEP PMID:9570757
- Gjb2 (gap junction protein, beta 2): involved in, IEP PMID:9570757
- Igf2r (insulin-like growth factor 2 receptor): involved in, IDA PMID:9811861
- Igfbp2 (insulin-like growth factor binding protein 2): involved in, IEP PMID:11880314
- Igfbp7 (insulin-like growth factor binding protein 7): involved in, IEP PMID:9886829
- Ireb2 (iron responsive element binding protein 2): involved in, IEP PMID:19877527
- Lrat (lecithin retinol acyltransferase): involved in, IEP PMID:19700416
- Lrp2 (LDL receptor related protein 2): involved in, IEP PMID:9541123
- Mmp2 (matrix metallopeptidase 2): involved in, IEP PMID:19099751; IEA
- Mmp9 (matrix metallopeptidase 9): involved in, IEP PMID:19099751; IEA
- Ncoa1 (nuclear receptor coactivator 1): involved in, IMP PMID:9808623
- Nr0b1 (nuclear receptor subfamily 0, group B, member 1): involved in, HEP PMID:30329139; IEP PMID:30476341
- Oxt (oxytocin/neurophysin I prepropeptide): involved in, IEP PMID:15316117
- Pdgfa (platelet derived growth factor subunit A): involved in, IEP PMID:15315332
- Pdgfrb (platelet derived growth factor receptor beta): involved in, IEP PMID:17303670
- Pou5f1 (POU class 5 homeobox 1): acts upstream of or within, ISO | involved in, HEP PMID:30329139; IEP PMID:30476341
- Ptch1 (patched 1): involved in, IEP PMID:17307727
- Ptges (prostaglandin E synthase): involved in, IEP PMID:18183617
- Rara (retinoic acid receptor, alpha): acts upstream of or within, ISO | involved in, IEA; ISO
- Rbp1 (retinol binding protein 1): involved in, HEP PMID:30329139; IEP PMID:30476341
- Rnf2 (ring finger protein 2): involved in, IEP PMID:20515739
- Rxra (retinoid X receptor alpha): involved in, IEP PMID:9555940; ISO
- Rxrg (retinoid X receptor gamma): involved in, IEP PMID:17161848
- Sftpa1 (surfactant protein A1): involved in, IEP PMID:9505268
- Sftpc (surfactant protein C): involved in, IEP PMID:9505268
- Shh (sonic hedgehog signaling molecule): involved in, IEP PMID:10633866
- Srebf1 (sterol regulatory element binding transcription factor 1): involved in, IEP PMID:9121491
- Star (steroidogenic acute regulatory protein): involved in, HEP PMID:30329139; IEP PMID:30476341
- Stra6 (signaling receptor and transporter of retinol STRA6): involved in, IEP PMID:19700416
- Suz12 (SUZ12 polycomb repressive complex 2 subunit): involved in, IEP PMID:20515739
- Synj1 (synaptojanin 1): involved in, IMP PMID:19282871
- Tfrc (transferrin receptor): involved in, IEP PMID:18029484
- Tgfb2 (transforming growth factor, beta 2): involved in, IEP PMID:16479313
- Tlr4 (toll-like receptor 4): involved in, IEP PMID:20438866
- Tp53 (tumor protein p53): involved in, IEP PMID:17962954
- Wnt4 (Wnt family member 4): involved in, HEP PMID:30329139; IEP PMID:30476341

Genes annotated directly: acts upstream of or within, ISO (14):
Adh1c, Clk2, Dkk1, Dnaaf2, Gdap1, Gdap2, Klf4, Lefty1, Map7, Nanog, Scamp3, Slc10a3, Sox2, Triml2

Genes annotated directly: involved in, ISO (12):
Trim16 Asxl1 Sp100 Acer2 Mest Mill2 Tmem161a Gata6 Hsd17b2 Ovca2 Aqp3 Runx1

Genes annotated directly: involved in, IEA; ISO (7):
Cdkn2d, Gata4, Rarg, Rbp4, Tbx2, Tek, Tie1

Further genes annotated to more specific terms (75):
Abca1, Abl2, Add1, Afp, Ankk1, Aqp1, Atm, Atp1a3, Brinp1, Brinp2, Brinp3, Ccl2, Col1a1, Col1a2, Col2a1, Creb1, Drd2, Eln, Epha3, Fgfr2, Gjb3, Gsk3b, Hand2, Hdac2, Hoxa1,
Hoxa2, Htra2, Irf1, Krt13, Lep, Ltk, Lyn, Mef2c, Meiosin, Mrtfa, Muc1, Muc5ac, Myb, Myc, Myog, Ndufa13, Ntrk3, Orm1, Osr1, Pax2, Pck1, Phb2, Phc1, Pparg, Ptk2b,
Ptk6, Ptk7, Rbfox2, Ret, Rhoxf13, Rorb, Rxrb, Serpinf1, Slc6a4, Snrnp70, Snw1, Sox9, Stra8, Tat, Tbx1, Tbxt, Tead1, Tead2, Tesc, Tnc, Tnf, Twf2, Wnt7b, Yap1, Yes1
